Gene list: GOMF_MODIFIED_AMINO_ACID_TRANSMEMBRANE_TRANSPORTER_ACTIVITY
Species: Mus musculus
Database: MSigDB 2026.2.Mm, GO molecular function
Description: modified amino acid transmembrane transporter activity
Exact source: GO:0072349

Members (33):
Slc6a20b, Slc1a4, Slc7a9, Slc22a5, Slc25a13, Slc25a26, Slc7a11, Slc6a12, Slc13a3, Slc5a6, Slc25a12, Slc22a1, Slc6a20a, Slc25a32, Slc22a4, Slc6a13, Slc25a20, Slc22a15, Gja1, Abcc4, Slc46a1, Abcc1, Slc22a21, Slc16a12, Abcc5,
Slc25a40, Slc19a1, Slc25a39, Ctns, Slc6a14, Slc22a16, Slc6a8, Slc16a9
